nuclear body (GO:0016604)
Caenorhabditis elegans, WormEnrichr library GO Cellular Component AutoRIF Predicted zscore

Set type: genes predicted for the term from their co-expression with genes already linked to it

Genes (200):
acy-1, aex-3, agr-1, alg-1, apb-1, apl-1, ark-1, atf-7, atgp-1, B0198.3, bam-2, bug-1, C02B10.3, C05E11.3, C11E4.6, C29H12.6, C35E7.4, camt-1, ccb-1, cdh-9, cfi-1, che-3, chts-1, ckk-1, cmd-1,
cnb-1, cpna-5, csnk-1, ctbp-1, daf-1, daf-19, daf-4, ddr-2, dep-1, dip-2, dlg-1, dmd-6, dpy-21, dsh-1, dyn-1, dys-1, eat-16, efn-2, egl-19, egl-30, ehs-1, ephx-1, epn-1, eva-1, exc-5,
exc-7, F07C6.4, F10G8.8, F11D5.1, F25F8.1, F26F12.3, F28C1.3, F28E10.1, F33G12.6, F38B6.6, F42C5.9, F43B10.1, F54C8.6, F54E4.3, F57A8.1, F57G12.1, fln-2, fmil-1, frm-3, frm-7, ftt-2, gar-3, gid-2, gogo-1, gpb-1,
grk-1, hda-4, hif-1, hlb-1, hlh-30, hmr-1, inx-1, jac-1, jip-1, jmjd-3.1, jph-1, K02A6.3, K05F1.6, K09F5.6, klc-2, ldb-1, let-526, lin-59, lit-1, M02E1.1, M117.1, madd-2, magi-1, magu-2, mapk-15,
max-1, mbk-2, mig-10, mig-38, mig-39, miz-1, mpz-1, mvk-1, ncl-1, nex-4, nhl-3, nhr-1, nhr-100, nhr-20, nhr-3, nhr-4, nhr-40, nlr-1, noca-2, nrx-1, pac-1, pde-3, pef-1, pkc-1, plx-2,
pqn-18, pros-1, ptp-1, ptp-3, R04E5.8, R07G3.8, rgl-1, rgs-1, rgs-6, rig-1, rig-3, rpm-1, rrc-1, sad-1, sem-4, set-19, shn-1, sipa-1, slo-1, sma-9, smp-1, snf-1, soem-1, somi-1, spc-1,
spv-1, sup-12, sup-37, svop-1, syd-1, syd-2, syd-9, T13H5.1, T14B1.1, T19C3.4, T28D6.4, tag-278, toca-1, toe-4, tol-1, tsp-17, ttbk-7, ttx-1, ttyh-1, uig-1, ulp-4, unc-1, unc-103, unc-115, unc-14,
unc-16, unc-2, unc-36, unc-41, unc-43, unc-44, unc-70, unc-73, unc-94, vab-3, W03G11.4, W06H8.6, wdfy-3, Y39G10AR.11, Y43F8C.3, Y54G2A.26, Y64G10A.7, Y67D8C.9, Y97E10AR.1, zag-1, ZC443.3, zfh-2, zfp-1, ZK287.1, zoo-1
